GO term: histone pre-mRNA 3'end processing complex
Species: Sus scrofa
Database: Gene Ontology annotations
Description: A ribonucleoprotein that binds to specific sites in, and is required for cleavage of, the 3'-end of histone pre-mRNAs. The complex contains the U7 snRNP and additional proteins, including the stem-loop binding protein (SLBP) and the exonuclease 3'hExo/Eri-1.
Identifier: GO:0071204
Synonyms: histone 3'end pre-mRNA complex
Parent terms: is a nuclear protein-containing complex; is a ribonucleoprotein complex
Aspect: cellular component
Evidence codes: IBA biological aspect of ancestor; IEA electronic annotation

Genes annotated directly (4):
- YBX1 (Y-box binding protein 1): part of, IEA
- LSM11 (LSM11, U7 small nuclear RNA associated): part of, IEA
- LOC100515533 (histone RNA hairpin-binding protein): part of, IBA
- SLBP (stem-loop histone mRNA binding protein): part of, IBA; IEA
